# proline:proton symporter activity

Organism: Homo sapiens
Source: Gene Ontology annotations
Aspect: molecular function
Evidence codes: IDA direct assay; IEA electronic annotation

Enables the transfer of a solute or solutes from one side of a membrane to the other according to the reaction: proline(out) + H+(out) = proline(in) + H+(in).

Genes annotated directly (2):
- SLC36A1 (solute carrier family 36 member 1): enables, IDA PMID:12527723; IDA PMID:12809675; IEA
- SLC36A2 (solute carrier family 36 member 2): enables, IDA PMID:12809675; IDA PMID:19033659; IEA

Identifier: GO:0005297
Parent terms: is a amino acid:proton symporter activity; is a carboxylic acid transmembrane transporter activity
